Organism: Homo sapiens
Source: Harmonizome
Gene-disease associations curated from genetic association studies

HFE (fibrosis; iron overload; disease cluster belonging to disease group unknown (Genetic Association Database))
CYP2C19 (myocardial infarction; recurrence; disease cluster belonging to disease group cardiovascular (Genetic Association Database))
CDH1 (transitional cell carcinoma of the bladder.; The presence of a carcinoma of the urinary bladder with origin in a transitional epithelial cell. (Human Phenotype Ontology, HP_0006740))
HLA-B, HLA-DQA1, HLA-DQB1, HLA-DRB1 (dermatitis; drug hypersensitivity; disease cluster belonging to disease group immune (Genetic Association Database))
APOA1 (apolipoprotein a-i levels; disease cluster belonging to disease group metabolic (Genetic Association Database))
PRSS16 (hla-associated diseases; disease cluster belonging to disease group immune (Genetic Association Database))
VDR (idiopathic osteoarthritis; disease cluster belonging to disease group metabolic (Genetic Association Database))
GNB3 (depression and response to antidepressant treatment; disease cluster belonging to disease group psych (Genetic Association Database))
DRD2, MTHFR, ODC1, VDR (adenoma; colorectal neoplasms; neoplasm recurrence, local; disease cluster belonging to disease group cancer (Genetic Association Database))
PON1 (diazonase activity; disease cluster belonging to disease group unknown (Genetic Association Database))
ACE (early coronary disease.; disease cluster belonging to disease group cardiovascular (Genetic Association Database))
GCK (diabetes mellitus type ii; diabetes mellitus, type 2; diabetes, gestational; gestational diabetes mellitus; disease cluster belonging to disease group metabolic (Genetic Association Database))
CEP85L, EPAS1, SCARB1 (carcinoma, renal cell)
HTR2C (body weight; seasonal affective disorder; disease cluster belonging to disease group metabolic (Genetic Association Database))
HPSE (hodgkin's disease leukemia, myeloid multiple myeloma myelodysplastic syndrome; disease cluster belonging to disease group cancer (Genetic Association Database))
APOE, BCHE (neuropathy, alzheimer's disease related; disease cluster belonging to disease group neurological (Genetic Association Database))
F5 (cardiovascular diseases; inflammatory bowel disease, nos; inflammatory bowel diseases; disease cluster belonging to disease group cardiovascular (Genetic Association Database))
MICA, MICB (lupus erythematosus; nasopharyngeal cancer; disease cluster belonging to disease group cancer (Genetic Association Database))
KRAS (endometrial hyperplasia; endometrial neoplasms; disease cluster belonging to disease group cancer (Genetic Association Database))
IGF2 (obesity and insulin response; disease cluster belonging to disease group metabolic (Genetic Association Database))
BLK, FAM167A (lupus erythematosus, systemic; scleroderma, systemic; systemic lupus erythematosus; systemic scleroderma; disease cluster belonging to disease group immune (Genetic Association Database))
APOC3 (cholesterol; cholesterol, hdl; cholesterol, ldl; triacylglycerol; disease cluster belonging to disease group metabolic (Genetic Association Database))
SERPINA1 (chronic obstructive airways disease.; disease cluster belonging to disease group other (Genetic Association Database))
CASP12, CLEC7A, TIRAP, TLR2, TLR4 (candidiasis, oral; hiv infections; oral candidiasis; [x]human immunodeficiency virus disease; disease cluster belonging to disease group unknown (Genetic Association Database))
PPARGC1A (cardiovascular diseases; diabetes mellitus; diabetes mellitus, type 2; diabetic angiopathies; dna damage; disease cluster belonging to disease group cardiovascular (Genetic Association Database))
GSTM1 (carcinoma, squamous cell; head and neck neoplasms; hypopharyngeal neoplasms; laryngeal neoplasm; laryngeal neoplasms; squamous cell carcinoma; disease cluster belonging to disease group cancer (Genetic Association Database))
AVPR1B, BDNF, CREB1, OXT, OXTR, PRL (childhood-onset mood disorders; disease cluster belonging to disease group psych (Genetic Association Database))
HFE (carcinoma, hepatocellular; hepatitis b; hepatitis c; lcc - liver cell carcinoma; liver cirrhosis; liver cirrhosis, alcoholic; liver neoplasms; disease cluster belonging to disease group cancer (Genetic Association Database))
ADH1B, ADH1C, ADH4, ADH5, ALDH2 (alcoholism; diseases in twins; flushing; disease cluster belonging to disease group chemdependency (Genetic Association Database))
HNF1B (chronic renal failure; diabetes mellitus type ii; diabetes mellitus, type 2; diabetic neuropathies; kidney failure, chronic; disease cluster belonging to disease group unknown (Genetic Association Database))

Collection: GAD Gene-Disease Associations
